Gene set: H3K9me3 G1E mm9 (part 1 of 2)
Species: Mus musculus
Database: Enrichr library ENCODE Histone Modifications 2015
Set type: genes marked by a histone modification in a cell type, from ChIP-seq
Resource: http://genome.ucsc.edu/ENCODE/downloads.html

Genes (3063):
Atg4c, Rprl2, Or4x11, Axin2, Dner, Rtn4rl1, Gm13285, Adgra1, Hs3st1, A230028O05Rik, Tfap2e, H2-T24, D930048N14Rik, Tug1, Vsig10, Fam78a, Irag2, Lrrc10b, Dusp23, Ctla2a, Fam81a, Adamts19, Scgb1b7, Dpysl5, Rgs7bp,
Enpp5, Cldn1, Gm13944, Lrrk2, Tyrp1, Gsto1, Cdk14, 4931403E22Rik, Nfia, 4930591A17Rik, Ifne, Mup7, Dio3os, Tpbgl, Pcdh10, Ptp4a3, Fosl2, Mir2136, Pdgfa, Phactr1, Krtap13-22, Gadl1, 1700023C21Rik, Adamts14, Igf2,
Gpr158, Etnppl, Tssk6, Hoxc13, Apba2, Camk1d, 4921511I17Rik, Grem2, Pnma8b, Klk10, Ltbp2, Prkd1, Tcl1b5, Prkg2, Scamp1, Tdrd5, Sgcd, 1700095A21Rik, Pdgfb, Gm7550, Ppp2r5a, Aadacl4, Mir679, Myo5a, Zfp575,
Tff3, Gp2, Krtap13-21, Lce1e, Bmp2, Gpd1l, Mir202, Grm7, Rnd3, Gpr12, Or10d1b, Spag17, Eps8, Srgap3, Nox4, Akain1, Tex26, Ar, Mndal, Timp3, Mier2, Unc13b, Cyb5r2, Nrg3, Scn3a,
Zfp747l1, 4930572K03Rik, Spata6, Slc9a2, Dmrt3, Pirt, Fbxl7, Mgat3, Pspn, Ints5, Chn2, Sprr3, Rbm44, Or2f1b, Rsad2, Obscn, Lrrfip1, Tacr3, Ripply3, Syce3, Zfp612, Kndc1, Mmp2, 9530002B09Rik, Atp9a,
Lin28a, Pxt1, Ppp1r3b, Meioc, 4930524C18Rik, Smagp, Gm7977, Il12a, Txndc16, Scgb2b26, Vars1, Tektl1, Spin2j, 2610035D17Rik, Pou3f1, Rgs5, Cldn8, Dok6, Pde9a, Ppp4r4, Klhl1, Galnt16, Satb1, 9130227L01Rik, Ust,
Zfp873, Gm13279, Kcnk2, Olfr100, Trib2, Pnliprp2, Kcnj6, Synm, Gyg1, Serpinb8, 4930474H20Rik, Scn11a, Plcxd2, Ifi211, Klf5, Krt90, Gpr135, C1ql2, Fgf4, Sox4, Prr9, Foxf2, Krtap2-21, BC035044, Arap2,
Ncf2, Oxct2b, Gm8363, Tchh, Pde5a, Cldn3, Tns3, Bmp6, Parp8, Dlx2, Mir376c, Dbx2, Gm6260, Rasgrp3, Ncam1, Olig1, B4galt5, Cdr2l, Pramel22, Abca5, Irf8, Unc13c, Ccdc202, Tmem233, Sox21,
Kcnt2, Slc16a7, H2ax, Capns2, Hecw2, Pimreg, Arhgap20, Rasgef1c, Wfs1, Ptpn14, Mc3r, Slc24a3, 1500009L16Rik, B230214G05Rik, Utf1, Atp8b1, Fezf1, H2al1k, Krtap11-1, Pou3f2, Chga, 1700067G17Rik, 1700044K03Rik, Pcdhb4, Hand2,
Dclk2, Sox18, 9130209A04Rik, Magi3, 2900052N01Rik, Vmn1r48, 9930014A18Rik, 4930401O12Rik, Vstm4, Col11a1, Gpc6, 1700001J11Rik, Slc10a6, A530006G24Rik, Ntpcr, Kcnv2, Cdx1, Pcnx2, 1700123O21Rik, Or4p18, Large1, Sprr1a, Ncoa4, Oasl1, Chsy3,
Crmp1, Rgma, Pclo, Smad6, Tmem121b, Smoc2, Aipl1, Rap1gap2, Gfm1, Peli2, L3mbtl4, Hspa1a, GM21293, Slc25a2, Mir299a, Dusp10, Gm20362, Ptpdc1, AU022754, 1700042G15Rik, Nkx3-2, Rras2, Timm8a2, Oacyl, Reno1,
Zbtb42, She, Unc5d, Gm833, Gfi1, Gstp2, Emb, Cnmd, N4bp3, Sowaha, Barx2, Tex19.1, Chst12, Dtd2, Nedd4l, Acot1, Klf2, Vstm2b, Lce1a2, Opcml, Ogfod2, Nbl1, Sned1, Adcyap1, Dnajb3,
Ascl2, Gm2721, Gm6416, Sox1ot, Cyp4f37, Gm12830, Xist, Kbtbd12, Tle1, Gm5591, Lpgat1, Pax2, Pcdha6, Ucn, Smad9, Rin2, Lhx1os, Krtap4-20, Mtln, Kcnj5, D030025P21Rik, Rrs1, Eif4a3l1, Gjb2, Gbx1,
Drgx, Pbx1, Slc5a5, Pcdha1, Gc, Fhad1, Gm4489, Abcg2, Fgf13, Nudt11, Srrt, Fbxo22, Ankrd34a, Or10s1, Ddx4, Slc22a3, Wnt7b, Gipc3, Vmn2r-ps54, Rin3, Ptprc, Altre, Zmat4, 2200002J24Rik, Dip2c,
Rundc3b, A1bg, Henmt1, Flg2, Sod3, Galr2, Lox, Fzd9, Ank3, Ncs1, Gp1bb, Slc25a54, 4933406D12Rik, Krtap8-1, Arsj, Trps1, Pou4f1, 1700019M22Rik, Upp2, Krtap3-1, Cfap107, Mir1190, Angptl6, Zfp808, Zfp709,
Hsd3b2, Auts2, Map3k5, Slc9a9, Mras, Atoh1, Ankrd34b, Unc80, Zfp804a, Fyb2, Kif4-ps, Crct1, Alyreffm16, Apob, Scn2a, Antxr2, Srebf1, Sprr2a1, Tmem229a, Synpo2, Vldlr, Tbx18, Mir3095, Cldn18, Vsig8,
Map7, Lgr5, Btbd3, Kcnd2, Adap2, Edn2, Krtap13, 4930486L24Rik, Gpr153, Tbxas1, Rmst, Rhob, Ifi203, Slc24a2, Onecut3, Sparcl1, Scx, Trp73, Zfp984, 4933427I22Rik, Ier5l, Adgrl4, Edn3, Ssxb15, Fgf18,
Nrarp, Adgra2, Ryr3, Otulinl, Rpl10l, Pcdhga11, Cldn23, Dock1, Mir683-1, Foxd1, Snx18, Twist1, Sulf2, Gjd2os, Csrp2, Klf12, Six1, Gfra2, Phyhipl, Zfp524, Barhl2, Capn13, Gm13271, D7Ertd443e, Unc5a,
Alcam, Defb36, Gpr137c, Gm10416, Zfp462, Srrm4os, Krtap21-1, Grid1, Rassf10, 1700113H08Rik, Atp1b1, Ttc14, Sprr2a2, AU023762, Impact, Krtap4-25, H2-M2, 2610035F20Rik, Slc25a24, Dkk2, Eva1c, Krtap1-3, Pitpnm3, Lrig1, C1ql4,
Tmem47, Cry1, Amn1, Ano4, Mlip, Ly9, Or5m3b, 4933416E03Rik, Medag, Sox12, Tlnrd1, Pramel52-ps, Tanc2, Raver2, 4930412B13Rik, Sox3, Pid1, Ptgfrn, 1700030N03Rik, Dspp, Tarbp1, Mir134, Krt1, Arl9, Tmem163,
Gpr62, Kcnd3os, Fam228b, St6galnac2, Snta1, Gjd2, Bcor, Eml2, AY512931, Dcaf12l2, Slc17a6, Jakmip2, Zfp764l1, Glis1, Eef2, Nsun7, Mcub, Bicdl1, Olig2, Tsnax, Cyyr1, Egr4, Bckdhb, Clec12a, 6720468P15Rik,
Pramel21, Oxct2a, Meox2, Gsc2, Igsf5, 9330159M07Rik, Ets1, Crppa, 4930567J20Rik, Ano5, Eef1d, Shb, 4930503E24Rik, Kcnn2, Negr1, Smarca5, Krtap4-23, 2810032G03Rik, 1700006H21Rik, Tead1, 4930455J16Rik, Pcdha12, Sirpa, Syne2, Meg3,
Gm5334, Pard3, Slc35e3, Ube2u, Sh3rf3, Dmrt1, Msx1, Zfp704, Nrcam, Vgf, Kcnh8, Mir298, 4930572O13Rik, Mex3b, Sycp1-ps1, Onecut2, Cachd1, Hmgcs2, Socs3, A330049N07Rik, Gm11762, Ankrd50, Fam170b, Gab1, Piwil1,
Lrrc1, Ribc2, B3galt1, Mir296, Slc22a14, Fgf12, Zfp780b, Dtnb, Cftr, Trpc1, Ebf2, Agbl4, Rnf220, Rtp4, Wipf1, Qprt, A230070E04Rik, Syt9, Tafa4, Gm5460, Pax7, Htr1b, Defb35, Man1c1, Gm41,
Cdh20, 9630013A20Rik, Acvr1c, Map4k4, Emp1, Lce3f, Cyp7b1, Tubb2a-ps2, Gpr27, Adgra3, Krtap13-24, Magi2, Gm5860, Ptprk, DQ267100, Cfap299, Ciart, Mir337, Smarca2, Gm13034, Scgb1b2, Npas3, Zic1, Adgrf1, Reln,
Tm4sf4, Bend5, Slc7a10, Krtap4-26, Insm1, Wwtr1, Kbtbd6, Silc1, Sertad4, C030007H22Rik, Gstz1, Ifi44, Dsp, Adamts5, Adamts1, Gm1140, Serpina5, Pcnx1, Abcc8, Ly6c2, Neurl1b, Sp5, Slco6d1, Cdk5r2, Cux1, Nlrp5-ps,
Or10aa3, Snx24, Fhit, Hunk, Chodl, Krtap1-4, Gnasas1, Mir5130, Ppp1r14c, Myf5, Cyp3a11, Fam3c, Clec2m, Bahcc1, Slc35d3, Ralyl, Esrrg, Rimkla, Nat8l, D630033O11Rik, Mfhas1, Bcl2, Coch, Zfp783, Aldoart2,
Gm13275, Pcdhb12, Sult1b1, 3425401B19Rik, 4930452G13Rik, Htra4, Hoxd13, Csl, Efna5, Tesmin, Prelid2, AU022751, Sox30, Ppic, Gpr25, Aldh1a2, Panx2, Rprm, Lce1d, Ntn1, Igdcc4, Fam43b, Mir468, Or4b1, Rbl1,
4930480M12Rik, Dnah8, Ube2e2, Sstr2, Chd7, Plpp4, Mir683-2, Fam181b, Cfap43, Msantd5f7, Or56b1b, Tnfaip2, Sorcs1, Pkd2, Adra2c, Hlf, Adamts3, Rtn4rl2, Kcna3, Krt78, Ccl8, Alyreffm17, Abcd2, Stk32a, Snora68,
4930570G19Rik, Plppr5, Fbll1, Clstn1, Mir184, Abca9, 1700007P06Rik, Mir1199, Ccdc85c, Gm13287, Uncx, Platr5, Phldb2, Pwwp2b, Mir125b-2, Spats2, Loricrin, Syt16, Erich3, Stxbp6, Hsd3b1, Tbx21, Obox3, Cnksr2, Nrip3,
Lrfn5, Slco6c1, Gm6567, Cntn4, Cyp1b1, Sgce, Clic6, Mir124a-2, Nkx6-1, Jazf1, Sstr4, Zcchc14, Hrh2, Rgmb, 1700030O20Rik, Or4b1b, Mdfic, Lgi4, C8a, Pank3, Anks1b, Sros1, Zic5, Mir382, Mir326,
AU016765, Slc25a27, Clec2d, Kif3c, Ankef1, H2bc21, Scn10a, Rtp2, Ferd3l, Slc51a, Cacna2d1, Lef1, Sohlh2, Boll, Pak5, Hmx1, Gm4251, Pld6, Rimklb, 1700073E17Rik, Or4a81, Dazl, Myo10, Pramel4, Rxfp2,
Nptx2, Slc38a11, Gm3264, Eid1, Lats2, Cd209c, Zfp982, Igf2bp2, Mup15, Mup3, Rassf8, Kcnma1, Fgfr3, Insig1, Lmo7, Krtap6-6, Gm13286, Gm6329, Pik3c2b, 4930517E11Rik, Mir128-2, Mmp17, AF251705, Sgip1, Irf2bpl, Gpat3,
Loxl1, Ankrd33b, Runx1t1, Tnfsf8, B3gat1, Lfng, C2cd4d, Alyreffm15, Triml1, Tbx3os2, Lcp2, Rora, Mir136, Or4c115, Zfp354a, BC026585, Or4p23, Gm10400, Lrrc18, Adarb1, Gsx1, Trim32, Gm1653, Actr10, Svep1,
Samd4, Scgb2b20, Cadm2, Kcnj1, Mir493, Tle3, Tmem132cos, Lce1m, Tmco5b, Cadm3, Tmprss3, Cnn3, Tuba3b, Mgll, Chrm4, Nbea, Ppp1r36, Cracdl, Cmtm4, Cacng2, 1700110K17Rik, Arhgap24, Cd48, Prdm8, Mlxipl,
Pard6g, Foxi2, Ccdc201, Kctd12, Itgb2l, Ly6m, 5530401A14Rik, Gm20753, Tmem273, Plpp3, Cntnap5b, 1700010I14Rik, Hoxc12, Hpcal1, Prima1, Pnlip, Mgat4f, Bnc1, Asic2, 1700058G18RIK, Pkdcc, Krtap4-7, 3110039M20Rik, Mir541, Robo1, Fxyd5,
3830408C21Rik, Mup13, Slc41a2, Mypop, Gm20098, Magel2, Gm16596, Lyzl4os, Avpr1a, Cntln, Aplp1, Acmsd, Fev, Pde8a, 4930481A15Rik, Ptprb, Pramel31, Inha, Krt4, Or1ad1, Slc12a2, Dmrt2, Plekhg4, En2, Pygo1,
Spata31e4, Agbl1, Phf21b, Pxdn, Pde3b, Pcdh11x, Golim4, Gstt4, Capza3, Adcy1, Dclk3, H2-Q8, Cyp2r1, Klkb1, Iqcm, Pcsk2, Kank4os, Krtap2-22, Nos1, Gm13238, Gpc5, Fgf9, Rbm46, Zswim6, Lce1i,
Nr2f2, Tram1l1, Smim45, Nmur2, Mast4, Rps4l, Krt6a, Lypd6b, D16Ertd519e, Amn, Dpysl3, Zfhx3, Ppp1r3d, Twist2, Tdrg1, Ltbr, 9130019P16Rik, Zfp827, Afg2b, Krtap1-5, EU599041, Aig1, Maml3, Krtap12-1, 4930584F24Rik,
Spock1, Mup9, Patj, Trank1, Smyd2, Rtn4r, Sptbn2, Zfp143, Kcnk12, Map7d2, Hic1, Mmp9, Pcdha10, Oxtr, Bola1, Disp3, Krtap6-2, Zfp992, Eya2, F930015N05Rik, Elavl3, Klf15, Mup16, Trim71, Cdh7,
Ube2d1, Ppp3cc, Krtap19-1, Or14a256, Kdm8, Mrgprb8, Vamp3, Ptgs2os, Sema5b, Zfp939, Klhl29, Slc37a1, Ajuba, Id3, Cyp4v3, AU021063, Nfib, Parp16, Ankfn1, 1700122O11Rik, Gk2, Kif6, 1700018B08Rik, Fmnl2, Begain,
Kcnc2, H2-Q9, Krtap26-1, Cyp39a1, Pramel17, Scn9a, Gm13276, Actl10, Epb41l4b, Hoxd9, Them6, Lsamp, Oog2, Plaat1, Foxl2, 4930443O20Rik, 1700006F04Rik, Or1ad6, Mir127, Clnk, Ptpn3, Mark1, Lrrtm4, Tshz2, Caln1,
Notch2, Spata19, 5730507C01Rik, Tbc1d2, Znrf4, Card10, Camk2n1, Pik3r6, Hs3st5, Gnao1, Prmt8, 2410018L13Rik, Mapt, C630043F03Rik, Mir181b-1, Or5p58, Pappa, Pcdhac1, Ifng, A630077J23Rik, Defb7, Lce1c, Zbp1, Pfn4, Dio3,
Tox3, Kcnc4, Irx2, Klrh1, Lhx1, Trim44, Lrrc4, Rrn3, Sstr1, Epha4, Grik4, Resf1, Or2g7, Nuak1, Cdh11, Ccbe1, Gas2l3, Cbr3, Mcts2, Rabep2, Adamts18, Lrig3, Gm3020, Spin1, Zrsr2-ps1,
Kbtbd7, Osbpl10, Snhg18, Sertm1, Wdr20rt, Ppp2r2c, Fry, Ptgs2, Ptchd4, Kcnk4, Gm10845, Mup14, Cdca7l, Fbln1, Arhgef7, Cxcr4, Fam20c, Snord37, Mmp23, Dusp2, Jakmip1, Plekhg3, Daam2, 4930448I06Rik, Wnt2b,
D430020J02Rik, Prdm6, Vmn2r29, Lurap1l, Tff1, 1700012B07Rik, Amigo2, Gprc5d, Ckap4, Fndc3b, Mir323, 2310034O05Rik, Rprl3, Gm10640, Zik1, Or6c208, Stk32c, Nsg1, Fam89a, 4930474N09Rik, Galnt3, Ermn, Mdfi, Pcbd1, Mir703,
Or12d2, Nfatc1, Pcdha11, Phc2, 1700030F04Rik, 1700126H18Rik, H2-T13, Pou5f1-rs4, Ganab, L3mbtl3, Zfp37, Pmp22, Krtap3-3, Cavin4, Nrtn, Qpct, Mab21l2, Cacng4, Cks1brt, Rsph1, Trpc4, Mdfic2, Megf9, Ahr, Npffr2,
Akap13, Snx7, Mgmt, Nlrp6, Slc35e4, Bean1, Npas1, Tspan13, AF529169, Ttc21b, Gm5796, Fam174b, B630019K06Rik, 0610040F04Rik, Or5p51, Cdcp3, Lrch1, Akip1, Cabp7, Lce1h, Plagl1, Gm7337, Pcdhb9, Mir5046, 4930505G20Rik,
Tmem158, Slain1, Caskin1, Adgrd1, Rims2, Pcdhac2, Cabcoco1, Tcl1b2, Or5v1, Duxf4, Prh1, Trim52, Tlr3, Gm4847, Klrb1a, Ttc7b, Olfml1, Parvg, Gm6277, Itgb5, Slc4a8, Neurl1a, Tacr1, Sprr2e, Rnpep,
E130006D01Rik, Pramel11, Wt1, Tdrd9, Ilkap, Parp12, Rpe, Spp1, Sgpp1, Tmem72, Luzp1, C1qtnf4, Prkca, Obox2, Chst7, Raet1a, Ecel1, Fzd1, Ndst3, Astn2, Jam2, Spata13, Pah, AI504432, Klrb1b, Smtnl2,
A630001G21Rik, Elovl2, Camk2b, 4921524J17Rik, Ces1b, Tchhl1, E330023G01Rik, Basp1, Vipr2, Gm5141, 4930470P17Rik, Drc11, St6gal2, Pm20d2, Olfm3, Meis2, Flot1, Slc6a5, Pilrb1, Gm3696, Adamts20, Smad1, Slurp2, Ptprm, Dgkh,
Tmem247, Dtx4, Enah, Spry2, Rpl37rt, Atf3, Gm9962, Jcad, 4930502A04Rik, Cdh22, Dennd5b, Celsr1, Tspan5, Mtus2, Fam246a, Rab23, Spmip4, Or10aa1, Uhrf2, Slurp1, Bcat1, Pramel26, Pappa2, Spmip5, Krtap4-6,
Mir137, Pcdhgb5, Chpt1, Igf1, Ear12, Gm12505, Nt5c2, Klrb1, Thbs1, Tshz3, Slc4a4, Nptxr, Dcc, Capn2, Eml1, 4933406I18Rik, Sdc3, Sgpp2, Ppfibp2, App, Igdcc3, Gm2837, Gm17751, Vmn2r104, Pced1b,
Fam171a1, Pcgf2, Gm2027, Skor1, Sack1f, Colgalt2, Ppm1l, DBC1, Rassf9, 4930429F11Rik, Apbb2, Or4c116, Hao2, Or10ab5, Ihh, Mmd, Arhgef10, Plekha1, Vill, Mir154, Hspa1l, Htr5b, Plekha5, Hs6st3, Capn8,
Kcnk9, Arhgap26, Pnma2, Gli3, Ncapg2, Hhipl1, Slc1a6, Neo1, Scgb2b7, Or2y16, 4921513I03Rik, Or10j7, Cdkn2b, Grin1, Cmtm7, Klrb1c, Osbpl6, Fam20a, Sgk3, Foxc1, 1700018B24Rik, Ldoc1, Vmn1r45, 4933402N03Rik, Adrb1,
Lemd1, Or4k48, 1700028P15Rik, Ksr2, Plcxd1, Mep1a, Tcf7l2, Ptprf, Or4b12, Napb, Zfp998, Il22, Prkch, Prr15, Tmtc1, Kcnq5, Itpripl2, Zfp579, Sdk2, Pgbd5, Cgas, Gm20743, Csf2ra, Ovol2, 5730488B01Rik,
Fam110c, Gm16998, Mir1907, 4933438K21Rik, 1700016H13Rik, C330011F03Rik, Krtap12-22, Arhgef17, Plxnb2, Tbr1, Afdn, Or5m12, Gucy1a1, Myrip, Gad1os, Kcnip1, Prss12, Wnt9a, Tasor, Hsf5, Gnas, Sall3, Ptprj, Plppr4, Adra1a,
1700108F19Rik, Sumo3, Hdgfl3, Nkx2-5, Gramd4, Gpr142, Mir3075, Syt7, Gtpbp6, C77370, Ddx17, Mgst1, Grb14, Marchf11, Adcy5, Hcn4, Rhbdf1, Slc25a48, Gsc, Grip1os2, Fat4, Obsl1, Adam28, Hrh1, Adra2a,
Chrm2, Frmd4b, Gm4349, Zfp934, Galr1, Mir540, Snap91, Tsc22d1, Pcdhgc3, Adamtsl3, Pcdhb3, Vat1l, Gabrb2, Chrna7, Ddx24, Gsg1l, Tnfsf15, Usp43, Ybx2, 1700017J07Rik, 9630028H03Rik, Wnt5a, 1700084F23Rik, Pgr, Lratd1,
Trmt10c, Slitrk4, Evx2, Mir713, Atf4, A730056A06Rik, Rpl22, Gnaq, Ube2l6, Crispld1, Gm14169, Tex48, Zbtb22, Zcwpw1, Gm20187, Traf3, Slc6a3, Zfp951, Krtap4-9, Mir1901, Gabrg3, Col24a1, Syndig1, Msantd5f1, Or4x6,
4931429L15Rik, Uros, Ly6c1, Mir5135, Foxe1, Gm16287, Nphp3, Grem1, Mir376a, Syt6, Hsfy2, 4933438B17Rik, Robo2, Mir3108, Mir494, Krtap24-1, Cxcl12, Mir203, Ldah, Spem2, 9330162B11Rik, 4930599N23Rik, Mageb4, Cldn17, Edil3,
Prkcz, Mecom, Lrriq1, Dock7, C2cd4b, Tnfsf11, Dusp8, Sv2b, Abtb2, Kcnj16, Tymp, Brsk2, Col25a1, Ctsc, Plk2, Cask, Triml2, Pfdn4, Gm19277, Zfp36l3, Tafa5, Pgk1, Ephb1, Wnt5b, D1Pas1
